Gene set: CH-157MN
Species: Homo sapiens
Database: Enrichr library DepMap CRISPR GeneDependency CellLines 2023
Set type: genes whose CRISPR knockout reduces the fitness of a cancer cell line
Resource: https://depmap.org/

Genes (556):
ABCD3, ABHD11, ACACA, ACSL3, ACTR5, ADAT3, ADPRS, ADSS2, AK2, AKIRIN1, ALG10B, ALG6, ANAPC13, ANKRD11, AQP2, ARHGAP1, ARID1A, ARPC2, ARPP19, ASF1A, ASH2L, ASNS, ASS1, ATG9A, ATMIN,
ATP23, ATP5PF, AURKAIP1, B3GAT3, BARD1, BBLN, BCAR3, BCDIN3D, BRD1, BRD2, C17orf58, C18ORF21, C1D, C1orf74, C1QBP, C3orf38, C9orf78, CA5A, CACNB3, CASC3, CBFB, CCDC137, CCDC184, CCDC43, CCDC6,
CCNT1, CD276, CD2BP2, CDK6, CDS2, CEND1, CENPX, CEPT1, CERS2, CFAP410, CHCHD3, CHP1, CHTF18, CHTF8, CHTOP, CIAO2A, CIBAR2, CIP2A, CIRSR, CLK2, CMC1, CMIP, CNOT9, COA7, COASY,
COG4, COG7, COMTD1, COQ2, COQ5, COX4I1, COX5B, COX6B1, COXFA4, CPOX, CRK, CSH2, CTBP2, CTRB2, CUL2, CXCL2, CXXC1, CYB5B, CYC1, CYP27B1, DARS2, DAXX, DDN, DENND2D, DERL1,
DET1, DIPK1A, DLD, DLST, DNLZ, DPH1, DPH2, DPH6, DPM1, DPY19L2, DPY30, DROSHA, DSCC1, E2F1, E2F3, EARS2, EEFSEC, EFNA3, EFR3A, EGLN1, EIF2AK4, ELAVL1, ELL3, ELMO2, ELOF1,
ELOVL1, EMC4, ENO1, ENPP7, EPHX4, EPOP, ERAL1, ETV6, EXOC8, EXTL2, F3, FAAP20, FAAP24, FAF2, FANCF, FANCM, FARS2, FASN, FBLIM1, FBXO11, FBXO28, FEM1C, FERMT2, FIMP1, FLII,
FOSL1, FPGS, GAN, GART, GATAD2A, GATB, GCN1, GLRX3, GLRX5, GMNN, GOLGA6B, GOLGA8R, GON4L, GPATCH1, GPI, GRSF1, GTPBP8, H2AC25, H2AC8, H2BC26, H3C1, H3C3, H3C4, HAP1, HAPLN2,
HCFC1R1, HDGFL2, HEMK2, HIF1AN, HIKESHI, HJV, HM13, HNRNPD, HNRNPUL2, HOXC10, HSD17B10, HSD17B12, HSD3B1, HSPA14, HUS1, IDH3A, ILK, IMPDH2, INHBE, INO80C, ISCA1, ITGAV, ITGB5, IWS1, JUN,
JUNB, KCNC4, KCTD10, KDM8, KDSR, KIAA1143, KIF18B, KLF16, KLF7, KLHL11, KRAS, KRT33A, KRTCAP2, LAGE3, LAP3, LAPTM4B, LARP4, LARS2, LCE3A, LIAS, LIMD2, LIN54, LIN9, LLGL1, LRIG1,
LSM14A, LST1, MANF, MAPRE1, MARCHF9, MARK2, MAST1, MBTPS2, MCMBP, MDC1, MECR, MED10, MED13L, MED19, MED23, MED24, MEMO1, MEN1, METTL1, METTL15, METTL17, METTL23, MGA, MGAT1, MGAT2,
MGRN1, MINDY2, MIPEP, MIX23, MMGT1, MOG, MRE11, MRM2, MRPL14, MRPL16, MRPL17, MRPL18, MRPL19, MRPL23, MRPL24, MRPL40, MRPL50, MRPL51, MRPL54, MRPL58, MRPL9, MRPS18B, MRPS2, MRPS25, MRPS26,
MRPS27, MRPS6, MRPS7, MRPS9, MSL1, MT2A, MTDH, MTF1, MTFMT, MTIF2, MTX2, MYD88, MYG1, MYLK2, MZT2A, NASP, NCOA4, NDUFA1, NDUFA13, NDUFA2, NDUFA6, NDUFA8, NDUFAF3, NDUFB11, NDUFB4,
NDUFB6, NDUFB8, NDUFS2, NFATC2IP, NFKBIE, NFRKB, NFU1, NGRN, NISCH, NPB, NR2C2AP, NRAS, NSMCE1, NSMCE2, NUP35, NUTM2A, NWD1, OGA, OLFML3, OR4C46, OR4K1, OR4N2, OR7G2, OST4, OVGP1,
OXSM, P3H1, PAQR6, PARL, PARS2, PC, PCNX3, PDCD2L, PDCD5, PDCD6, PDE12, PDS5A, PDZD4, PDZK1, PEX11B, PFAS, PGLS, PGP, PHC1, PHF23, PHF8, PIAS1, PIK3CD, PITRM1, PKN2,
PLEKHM1, PMM2, PMVK, PNRC2, POLE3, POLG, POLG2, POLR1G, POLR3D, POTEH, PPA2, PPIP5K2, PPM1J, PPP1R1A, PPP2R2A, PRDM10, PRKRIP1, PRODH, PRORP, PSMG1, PSTK, PTBP1, PTDSS1, PTK2, PTPN1,
PYURF, QRICH1, QRSL1, RAB13, RAB6A, RAC3, RARS2, RASGRP2, RB1CC1, RBBP7, RC3H1, RCC1L, RCE1, RCOR1, RELA, REM1, REV3L, RFC1, RFWD3, RHBDF1, RHOA, RHOC, RHOF, RHOG, RICTOR,
RMI2, RMND5A, RNASEH2C, RNF135, RNF168, RNF40, RPIA, RPL41, RPP25L, RPRD1B, RPUSD4, RRAGA, RRP36, RSAD1, SACS, SCAF4, SCAND1, SCARF2, SCNM1, SCO1, SCO2, SCYL1, SDHB, SELENOH, SEPHS1,
SEPHS2, SEPSECS, SEPTIN2, SERF2, SETD2, SETD5, SETDB1, SHOC2, SINHCAF, SIX1, SIX4, SLC20A1, SLC25A1, SLC25A10, SLC25A26, SLC25A28, SLC25A38, SLC25A5, SLC2A1, SLC31A1, SLC35B2, SLC38A2, SLC39A10, SLC3A2, SLC44A3,
SLF2, SMARCC1, SMIM3, SMIM7, SMS, SNAP29, SOCS3, SPCS1, SPNS1, SPRING1, SPTSSA, SREBF1, SRRM2, SSR2, STARD7, STK3, STT3A, SVBP, SYCP1, SYNCRIP, SYNPO2L, TADA2A, TAF1D, TAX1BP1, TBC1D20,
TBC1D28, TCERG1, TEAD1, TECR, THRAP3, THUMPD1, TIMM17A, TIPARP, TIPRL, TKT, TLCD1, TM2D3, TMEM11, TMEM167A, TMEM216, TMX1, TNPO1, TOMM70, TOR1AIP2, TPRKB, TRAF6, TRIM28, TRIM45, TRIM47, TRIO,
TRMT61A, TRUB2, TSFM, TSLIG3B, TSR3, TWF1, TXNRD1, TYRO3, TYW2, UBA5, UBA6, UBAP2L, UBE2S, UBE2Z, UBIAD1, UBR5, UCK1, UFC1, UFL1, UFM1, UMPS, UNC45A, UNC50, UQCC3, UQCR10,
USE1, USP1, USP18, VCL, VKORC1L1, VPS45, VPS4A, WAC, WARS2, WDR48, WDR73, WWTR1, XRCC1, YPEL1, YPEL3, YWHAG, ZBTB39, ZBTB7A, ZC3HC1, ZEB1, ZEB2, ZFC3H1, ZFP36L1, ZFX, ZNF143,
ZNF185, ZNF217, ZNF236, ZNF687, ZNRD2, ZRANB2
